Relations of Homo sapiens CALML5 in MSigDB transcription factor motif sets, through Pathway Commons

CALML5 has its expression controlled by MAZ; PAX4.